positive regulation of SCF-dependent proteasomal ubiquitin-dependent catabolic process
Sus scrofa, Gene Ontology annotations

Any process that starts or increases the rate, frequency or extent of SCF-dependent proteasomal ubiquitin-dependent protein catabolic process, the chemical reactions and pathways resulting in the breakdown of a protein or peptide by hydrolysis of its peptide bonds, initiated by the covalent attachment of ubiquitin, with ubiquitin-protein ligation catalyzed by an SCF (Skp1/Cul1/F-box protein) complex, and mediated by the proteasome.

Identifier: GO:0062027
Parent terms: is a positive regulation of proteasomal ubiquitin-dependent protein catabolic process; is a regulation of SCF-dependent proteasomal ubiquitin-dependent protein catabolic process
Regulates: positively regulates SCF-dependent proteasomal ubiquitin-dependent protein catabolic process
Aspect: biological process
Evidence codes: IEA electronic annotation

Genes annotated directly (2):
- CCDC6 (coiled-coil domain containing 6): involved in, IEA
- MTOR (mechanistic target of rapamycin kinase): involved in, IEA
